autosomal dominant nonsyndromic deafness 25
Xenopus laevis, Alliance of Genome Resources disease annotations

An autosomal dominant nonsyndromic deafness that is characterized by postlingual onset in the second-sixth decade of life with high frequency progressive hearing loss and has material basis in mutation in the SLC17A8 gene on chromosome 12q23.

Identifier: DOID:0110555
Synonyms: autosomal dominant deafness 25; AUTOSOMAL DOMINANT NONSYNDROMIC HEARING LOSS 25; DFNA25; SLC17A8-RELATED CONDITION
Parent terms: is a autosomal dominant nonsyndromic deafness
Evidence codes: IEA electronic annotation

Associated genes (2):
- slc17a8.S (solute carrier family 17 (vesicular glutamate transporter), member 8 S homeolog): implicated via orthology, IEA based on SLC17A8 (Hsa)
- slc17a8.L (solute carrier family 17 (vesicular glutamate transporter), member 8 L homeolog): implicated via orthology, IEA based on SLC17A8 (Hsa)
